Transcription factor: TEAD1 (TEA domain transcription factor 1) (part 4 of 4)
Species: Homo sapiens
Database: TFLink, small- and large-scale evidence

Targets, continued:
SKP2, SLAMF7, SLBP, SLC10A1, SLC10A7, SLC11A2, SLC12A1, SLC12A2, SLC12A4, SLC12A5, SLC12A6, SLC12A8, SLC12A9, SLC13A3, SLC13A4, SLC13A5, SLC14A1, SLC14A2, SLC15A1, SLC15A2, SLC15A3, SLC15A4, SLC16A1, SLC16A11, SLC16A13,
SLC16A14, SLC16A3, SLC16A5, SLC16A6, SLC16A8, SLC16A9, SLC17A2, SLC17A3, SLC17A4, SLC17A5, SLC17A6, SLC17A7, SLC17A9, SLC18B1, SLC19A1, SLC19A2, SLC19A3, SLC1A3, SLC1A5, SLC1A7, SLC20A1, SLC20A2, SLC22A10, SLC22A11, SLC22A16,
SLC22A23, SLC22A25, SLC22A31, SLC22A4, SLC22A5, SLC22A7, SLC22A8, SLC22A9, SLC23A1, SLC23A3, SLC24A1, SLC24A4, SLC25A1, SLC25A10, SLC25A11, SLC25A12, SLC25A13, SLC25A15, SLC25A16, SLC25A17, SLC25A18, SLC25A19, SLC25A20, SLC25A21, SLC25A22,
SLC25A23, SLC25A24, SLC25A25, SLC25A26, SLC25A27, SLC25A28, SLC25A29, SLC25A3, SLC25A30, SLC25A32, SLC25A33, SLC25A34, SLC25A35, SLC25A36, SLC25A37, SLC25A38, SLC25A39, SLC25A40, SLC25A42, SLC25A43, SLC25A44, SLC25A45, SLC25A5, SLC25A51, SLC25A6,
SLC26A1, SLC26A11, SLC26A2, SLC26A4, SLC26A5, SLC26A6, SLC26A7, SLC26A8, SLC27A1, SLC27A3, SLC27A4, SLC27A5, SLC27A6, SLC28A1, SLC29A1, SLC29A2, SLC29A3, SLC2A1, SLC2A10, SLC2A11, SLC2A2, SLC2A3, SLC2A4, SLC2A4RG, SLC2A5,
SLC2A6, SLC2A8, SLC2A9, SLC30A1, SLC30A3, SLC30A5, SLC30A6, SLC30A7, SLC31A1, SLC33A1, SLC33A2, SLC34A2, SLC34A3, SLC35A1, SLC35A2, SLC35A3, SLC35A4, SLC35A5, SLC35B1, SLC35B3, SLC35B4, SLC35C1, SLC35D1, SLC35D2, SLC35D4,
SLC35E1, SLC35E2B, SLC35E3, SLC35E4, SLC35F1, SLC35F2, SLC35F4, SLC35F5, SLC35G6, SLC35H1, SLC36A1, SLC36A3, SLC36A4, SLC37A1, SLC37A2, SLC37A3, SLC38A1, SLC38A10, SLC38A11, SLC38A2, SLC38A3, SLC38A4, SLC38A5, SLC38A6, SLC38A7,
SLC38A9, SLC39A1, SLC39A10, SLC39A11, SLC39A13, SLC39A14, SLC39A3, SLC39A4, SLC39A6, SLC39A7, SLC39A8, SLC39A9, SLC3A2, SLC41A1, SLC41A2, SLC41A3, SLC43A1, SLC43A2, SLC43A3, SLC44A1, SLC44A2, SLC44A3, SLC44A4, SLC45A3, SLC45A4,
SLC46A1, SLC46A3, SLC47A2, SLC48A1, SLC49A4, SLC4A11, SLC4A1AP, SLC4A2, SLC4A7, SLC4A8, SLC50A1, SLC51A, SLC51B, SLC52A2, SLC52A3, SLC5A1, SLC5A2, SLC5A3, SLC5A6, SLC5A9, SLC60A2, SLC61A1, SLC66A1, SLC66A2, SLC66A3,
SLC67A1, SLC67A1-AS, SLC67A2, SLC68A1, SLC6A11, SLC6A12, SLC6A13, SLC6A4, SLC6A6, SLC6A7, SLC71A1, SLC71A3P, SLC75A1, SLC7A10, SLC7A11, SLC7A13, SLC7A2, SLC7A5, SLC7A6, SLC7A6OS, SLC7A7, SLC7A9, SLC8A2, SLC8A3, SLC8B1,
SLC9A1, SLC9A3, SLC9A5, SLC9A6, SLC9A7, SLC9A8, SLC9A9, SLC9B1, SLC9B2, SLC9C2, SLC9D1, SLCO1A2, SLCO1B1, SLCO2A1, SLCO2B1, SLCO3A1, SLCO4A1, SLCO5A1, SLF2, SLFN11, SLFN12, SLFN12L, SLFN13, SLFN5, SLIRP,
SLIT2, SLIT3, SLITRK5, SLK, SLMAP, SLN, SLPI, SLTM, SLU7, SLX4, SLX4IP, SLX9, SMAD1, SMAD2, SMAD3, SMAD4, SMAD5, SMAD6, SMAD7, SMAGP, SMAP1, SMAP2, SMARCA1, SMARCA2, SMARCA4,
SMARCA5, SMARCAD1, SMARCAL1, SMARCB1, SMARCC1, SMARCC2, SMARCD1, SMARCD2, SMARCD3, SMARCE1, SMC1B, SMC2, SMC3, SMC4, SMC5, SMCHD1, SMCO1, SMCO2, SMCO3, SMCO4, SMCR8, SMG1, SMG5, SMG6, SMG7,
SMG8, SMG9, SMIM1, SMIM10, SMIM10L1, SMIM10L2A, SMIM10L2B, SMIM12, SMIM13, SMIM14, SMIM15, SMIM19, SMIM20, SMIM29, SMIM30, SMIM31, SMIM35, SMIM5, SMIM7, SMIM9, SMLR1, SMN1, SMNDC1, SMO, SMOX,
SMPD1, SMPD2, SMPD3, SMPD4, SMPDL3A, SMPDL3B, SMTN, SMTNL2, SMU1, SMUG1, SMURF1, SMURF2, SMYD2, SMYD3, SMYD4, SMYD5, SNAI1, SNAI2, SNAP23, SNAP47, SNAPC1, SNAPC2, SNAPC3, SNAPC4, SNAPC5,
SNCAIP, SNCG, SND1, SNED1, SNF8, SNORC, SNRNP200, SNRNP27, SNRNP35, SNRNP40, SNRNP70, SNRPA, SNRPA1, SNRPB, SNRPB2, SNRPC, SNRPD1, SNRPD2, SNRPD3, SNRPE, SNRPF, SNRPG, SNTA1, SNTB1, SNTB2,
SNTG1, SNU13, SNUPN, SNX1, SNX10, SNX11, SNX12, SNX13, SNX14, SNX15, SNX16, SNX17, SNX19, SNX2, SNX21, SNX25, SNX27, SNX29, SNX31, SNX33, SNX4, SNX5, SNX6, SNX7, SNX8,
SNX9, SOAT1, SOCS1, SOCS2, SOCS3, SOCS4, SOCS5, SOCS6, SOCS7, SOD1, SOD2, SOD3, SON, SORBS1, SORBS2, SORBS3, SORD, SORL1, SORT1, SOS1, SOS2, SOST, SOWAHA, SOWAHB, SOWAHC,
SOWAHD, SOX12, SOX13, SOX14, SOX15, SOX18, SOX3, SOX30, SOX6, SOX7, SOX9, SP1, SP100, SP110, SP140, SP140L, SP2, SP3, SP4, SP5, SPA17, SPAAR, SPACA1, SPACA5, SPACA6,
SPACA9, SPAG1, SPAG16, SPAG17, SPAG4, SPAG5, SPAG7, SPAG8, SPAG9, SPARC, SPART, SPAST, SPATA1, SPATA12, SPATA13, SPATA17, SPATA2, SPATA20, SPATA24, SPATA2L, SPATA31E1, SPATA32, SPATA33, SPATA6L, SPATA7,
SPATA9, SPATC1, SPATC1L, SPATS2, SPATS2L, SPC24, SPC25, SPCS1, SPCS2, SPCS3, SPDEF, SPDL1, SPDYA, SPECC1, SPECC1L, SPEF1, SPEF2, SPEG, SPEM2, SPEN, SPESP1, SPG11, SPG21, SPG7, SPHK1,
SPHK2, SPICE1, SPIDR, SPIN1, SPIN2A, SPIN2B, SPIN3, SPIN4, SPINT1, SPINT2, SPIRE1, SPIRE2, SPMIP10, SPMIP4, SPNS1, SPNS2, SPNS3, SPOCD1, SPOCK1, SPOCK2, SPON2, SPOP, SPOUT1, SPP1, SPPL2A,
SPPL2B, SPPL3, SPRED1, SPRED2, SPRED3, SPRING, SPRR1B, SPRR2A, SPRR3, SPRTN, SPRY1, SPRY2, SPRY4, SPRYD3, SPRYD4, SPRYD7, SPSB1, SPSB3, SPSB4, SPTAN1, SPTB, SPTBN1, SPTBN2, SPTBN4, SPTBN5,
SPTLC1, SPTLC3, SPTSSA, SPTSSB, SPTY2D1, SQLE, SQOR, SQSTM1, SRA1, SRARP, SRBD1, SRC, SRCAP, SRCIN1, SRD5A1, SRD5A3, SREBF1, SREBF2, SREK1, SREK1IP1, SRF, SRFBP1, SRGAP1, SRGAP2B, SRGAP2C,
SRGAP3, SRI, SRM, SRP14, SRP19, SRP54, SRP68, SRP72, SRP9, SRPK1, SRPK2, SRPRA, SRPRB, SRPX2, SRR, SRRD, SRRM1, SRRM2, SRRM3, SRRM5, SRRT, SRSF1, SRSF10, SRSF11, SRSF2,
SRSF3, SRSF4, SRSF5, SRSF6, SRSF7, SRSF8, SRSF9, SRXN1, SS18, SS18L1, SS18L2, SSB, SSBP1, SSBP2, SSBP3, SSC4D, SSH1, SSH2, SSH3, SSNA1, SSPN, SSR1, SSR2, SSR3, SSR4,
SSRP1, SSTR1, SSTR5, SSU72, SSUH2, SSX2IP, ST13, ST20, ST3GAL1, ST3GAL2, ST3GAL4, ST3GAL5, ST3GAL6, ST6GAL1, ST6GAL2, ST6GALNAC2, ST6GALNAC3, ST6GALNAC6, ST7, ST7L, ST8SIA1, ST8SIA5, STAB1, STAB2, STAG1,
STAG2, STAG3, STAM, STAM2, STAMBP, STAP2, STAR, STARD10, STARD13, STARD3, STARD3NL, STARD4, STARD6, STARD7, STARD8, STARD9, STAT1, STAT2, STAT3, STAT4, STAT5A, STAT5B, STAT6, STAU1, STAU2,
STC2, STEAP1, STEAP2, STEAP3, STIL, STIM1, STIM2, STIMATE, STIMATE-MUSTN1, STING1, STIP1, STK10, STK11, STK11IP, STK16, STK17A, STK17B, STK24, STK25, STK26, STK3, STK32C, STK33, STK35, STK36,
STK38L, STK4, STK40, STKLD1, STMN1, STMN3, STMND1, STMP1, STN1, STOML1, STOML2, STON1, STON2, STPG1, STPG3, STPG4, STRA6, STRADA, STRADB, STRAP, STRIP1, STRIP2, STRN, STRN3, STRN4,
STS, STT3A, STT3B, STUM, STX10, STX16, STX16-NPEPL1, STX17, STX18, STX19, STX1A, STX2, STX3, STX4, STX5, STX6, STX7, STX8, STXBP1, STXBP2, STXBP3, STXBP4, STXBP5, STXBP5L, STXBP6,
STYK1, STYX, STYXL1, SUB1, SUCLA2, SUCLG1, SUCLG2, SUCO, SUFU, SUGCT, SUGP1, SUGP2, SUGT1, SULF2, SULT1A1, SULT1A2, SULT1E1, SULT2A1, SULT2B1, SULT6B1, SUMF1, SUMF2, SUMO2, SUMO3, SUMO4,
SUN1, SUN2, SUN3, SUN5, SUOX, SUPT16H, SUPT20H, SUPT3H, SUPT4H1, SUPT5H, SUPT6H, SUPT7L, SUPV3L1, SURF1, SURF2, SURF4, SURF6, SUSD1, SUSD2, SUSD4, SUSD6, SUV39H2, SUZ12, SV2B, SVBP,
SVEP1, SVIL, SVIP, SVOP, SVOPL, SWAP70, SWI5, SWSAP1, SWT1, SYAP1, SYBU, SYCE1, SYCE1L, SYCE3, SYCN, SYCP2L, SYDE1, SYDE2, SYF2, SYMPK, SYN1, SYN2, SYN3, SYNC, SYNCRIP,
SYNDIG1, SYNE1, SYNE2, SYNE4, SYNGAP1, SYNGR1, SYNGR2, SYNGR4, SYNJ1, SYNJ2, SYNJ2BP, SYNJ2BP-COX16, SYNM, SYNPO, SYNPR, SYNRG, SYP, SYPL1, SYS1, SYS1-DBNDD2, SYSRN, SYT1, SYT11, SYT12, SYT14,
SYT17, SYT4, SYT5, SYT7, SYT8, SYTL1, SYTL2, SYTL3, SYTL5, SYVN1, SZRD1, SZT2, TAAR1, TAB1, TAB2, TAB3, TAC3, TACC1, TACC2, TACC3, TACO1, TACR1, TACR3, TADA1, TADA2B,
TADA3, TAF1, TAF10, TAF11, TAF12, TAF13, TAF15, TAF1A, TAF1B, TAF1C, TAF1D, TAF2, TAF3, TAF4, TAF4B, TAF5, TAF5L, TAF6, TAF7, TAF8, TAF9, TAF9B, TAFA2, TAFA5, TAFAZZIN,
TAGAP, TAGLN, TAGLN2, TAL2, TAMALIN, TAMM41, TANC1, TANC2, TANGO2, TANGO6, TANK, TAOK1, TAOK2, TAP2, TAPBP, TAPT1, TARBP2, TARDBP, TARS1, TARS2, TARS3, TAS1R1, TAS2R1, TAS2R14, TASOR,
TASOR2, TAT, TATDN1, TATDN2, TATDN3, TAX1BP1, TAX1BP3, TBC1D1, TBC1D10A, TBC1D10B, TBC1D12, TBC1D13, TBC1D14, TBC1D15, TBC1D16, TBC1D17, TBC1D19, TBC1D2, TBC1D22A, TBC1D22B, TBC1D23, TBC1D24, TBC1D25, TBC1D26, TBC1D28,
TBC1D2B, TBC1D30, TBC1D31, TBC1D32, TBC1D4, TBC1D5, TBC1D7, TBC1D8, TBC1D8B, TBC1D9, TBCA, TBCB, TBCC, TBCCD1, TBCD, TBCE, TBCEL, TBCK, TBK1, TBKBP1, TBL1X, TBL1XR1, TBL2, TBL3, TBP,
TBPL1, TBPL2, TBX15, TBX19, TBX20, TBX21, TBX3, TBX4, TBX6, TBXA2R, TBXAS1, TC2N, TCAF1, TCAIM, TCAP, TCEA1, TCEA2, TCEANC, TCEANC2, TCERG1, TCF12, TCF19, TCF21, TCF25, TCF3,
TCF4, TCF7, TCF7L2, TCFL5, TCHH, TCHHL1, TCHP, TCIM, TCIRG1, TCN2, TCOF1, TCP1, TCP10L, TCP11, TCP11L1, TCP11L2, TCTA, TCTN2, TCTN3, TDG, TDP1, TDP2, TDRD10, TDRD3, TDRD5,
TDRD7, TDRP, TEAD1, TEAD2, TEAD3, TEAD4, TEC, TECPR1, TECPR2, TECR, TEDC1, TEDC2, TEF, TEFM, TEN1, TENM2, TENM3, TENT2, TENT4A, TENT4B, TENT5A, TENT5B, TENT5C, TEP1, TEPSIN,
TERF1, TERF2, TERF2IP, TERT, TESC, TESK1, TESK2, TESMIN, TET1, TET2, TEX10, TEX12, TEX14, TEX15, TEX19, TEX2, TEX22, TEX261, TEX264, TEX30, TEX36, TEX38, TEX53, TEX54, TEX9,
TF, TFAM, TFAP2A, TFAP2B, TFAP2C, TFAP4, TFB1M, TFB2M, TFDP1, TFDP2, TFE3, TFEB, TFEC, TFF1, TFF2, TFF3, TFG, TFIP11, TFPI, TFPI2, TFPT, TFR2, TFRC, TG, TGDS,
TGFA, TGFB1, TGFB1I1, TGFB2, TGFB3, TGFBI, TGFBR1, TGFBR2, TGFBR3, TGFBRAP1, TGIF1, TGIF2, TGIF2-RAB5IF, TGM1, TGM2, TGM5, TGM6, TGM7, TGOLN2, TGS1, THADA, THAP1, THAP10, THAP11, THAP12,
THAP2, THAP3, THAP4, THAP5, THAP6, THAP7, THAP9, THBD, THBS1, THBS3, THBS4, THEM4, THEM5, THEM6, THNSL1, THNSL2, THOC1, THOC2, THOC3, THOC5, THOC6, THOC7, THOP1, THPO, THRA,
THRB, THSD4, THSD7A, THSD7B, THTPA, THUMPD1, THUMPD2, THUMPD3, THYN1, TIA1, TIAL1, TIAM1, TIAM2, TICAM1, TICAM2, TICRR, TIFA, TIFAB, TIGAR, TIGD1, TIGD2, TIGD4, TIGD5, TIGD6, TIGD7,
TIGIT, TIMCC, TIMELESS, TIMM10, TIMM10B, TIMM13, TIMM17A, TIMM21, TIMM22, TIMM23, TIMM23B, TIMM29, TIMM44, TIMM50, TIMM8B, TIMM9, TIMMDC1, TIMP1, TIMP2, TINAGL1, TINF2, TIPARP, TIPE1, TIPE3, TIPIN,
TIPRL, TJAP1, TJP1, TJP2, TJP3, TK1, TK2, TKFC, TKT, TLCD1, TLCD3A, TLCD3B, TLCD4, TLCD4-RWDD3, TLCD5, TLDC2, TLE1, TLE2, TLE3, TLE4, TLE5, TLE6, TLK1, TLK2, TLL1,
TLL2, TLN1, TLN2, TLNRD1, TLR1, TLR10, TLR3, TLR6, TLR9, TM2D1, TM2D2, TM2D3, TM4SF1, TM4SF19, TM4SF4, TM4SF5, TM6SF1, TM7SF2, TM7SF3, TM9SF1, TM9SF2, TM9SF3, TM9SF4, TMA16, TMA7,
TMBIM1, TMBIM4, TMBIM6, TMC1, TMC4, TMC5, TMC6, TMC7, TMC8, TMCC1, TMCC2, TMCC3, TMCO1, TMCO4, TMED1, TMED10, TMED2, TMED3, TMED4, TMED5, TMED7, TMED8, TMED9, TMEM101, TMEM102,
TMEM106A, TMEM106B, TMEM106C, TMEM107, TMEM108, TMEM109, TMEM11, TMEM115, TMEM116, TMEM117, TMEM120A, TMEM120B, TMEM121, TMEM123, TMEM125, TMEM126A, TMEM126B, TMEM127, TMEM128, TMEM129, TMEM131, TMEM131L, TMEM132A, TMEM132E, TMEM134,
TMEM135, TMEM138, TMEM139, TMEM140, TMEM141, TMEM143, TMEM144, TMEM147, TMEM14B, TMEM14C, TMEM150A, TMEM150B, TMEM154, TMEM156, TMEM158, TMEM160, TMEM161A, TMEM161B, TMEM163, TMEM164, TMEM165, TMEM167A, TMEM167B, TMEM169, TMEM17,
TMEM170A, TMEM170B, TMEM174, TMEM175, TMEM177, TMEM178A, TMEM179, TMEM179B, TMEM18, TMEM181, TMEM182, TMEM183A, TMEM184A, TMEM184B, TMEM184C, TMEM185A, TMEM186, TMEM187, TMEM190, TMEM192, TMEM198, TMEM200A, TMEM200B, TMEM201, TMEM203,
TMEM205, TMEM207, TMEM208, TMEM209, TMEM210, TMEM212, TMEM213, TMEM214, TMEM216, TMEM217, TMEM218, TMEM219, TMEM220, TMEM222, TMEM223, TMEM230, TMEM232, TMEM237, TMEM238, TMEM242, TMEM243, TMEM245, TMEM248, TMEM25, TMEM250,
TMEM253, TMEM254, TMEM255B, TMEM256, TMEM256-PLSCR3, TMEM258, TMEM259, TMEM260, TMEM263, TMEM266, TMEM267, TMEM268, TMEM271, TMEM272, TMEM273, TMEM33, TMEM37, TMEM38A, TMEM39A, TMEM39B, TMEM40, TMEM41A, TMEM41B, TMEM42, TMEM43,
TMEM44, TMEM45A, TMEM45B, TMEM50A, TMEM50B, TMEM51, TMEM52, TMEM52B, TMEM54, TMEM59, TMEM60, TMEM62, TMEM63A, TMEM63B, TMEM63C, TMEM64, TMEM65, TMEM68, TMEM69, TMEM70, TMEM71, TMEM72, TMEM74B, TMEM79, TMEM80,
TMEM82, TMEM86A, TMEM86B, TMEM87A, TMEM87B, TMEM88, TMEM8B, TMEM9, TMEM91, TMEM94, TMEM97, TMEM98, TMEM9B, TMF1, TMIE, TMIGD3, TMOD2, TMOD3, TMOD4, TMPO, TMPPE, TMPRSS11D, TMPRSS11F, TMPRSS12, TMPRSS13,
TMPRSS3, TMPRSS4, TMPRSS7, TMPRSS9, TMSB10, TMSB4X, TMT1A, TMT1B, TMTC1, TMTC2, TMTC3, TMUB1, TMUB2, TMX2, TMX3, TMX4, TNC, TNFAIP1, TNFAIP2, TNFAIP3, TNFAIP8, TNFRSF10A, TNFRSF10B, TNFRSF10C, TNFRSF11B,
TNFRSF12A, TNFRSF14, TNFRSF19, TNFRSF1A, TNFRSF21, TNFRSF6B, TNFRSF8, TNFRSF9, TNFSF12, TNFSF13, TNFSF13B, TNFSF18, TNFSF4, TNFSF9, TNIK, TNIP1, TNIP2, TNK1, TNK2, TNKS, TNKS2, TNNC1, TNNC2, TNNI3K, TNNT1,
TNNT2, TNNT3, TNPO1, TNPO2, TNPO3, TNRC18, TNRC6A, TNRC6B, TNRC6C, TNS1, TNS2, TNS3, TOB1, TOB2, TOE1, TOGARAM1, TOGARAM2, TOLLIP, TOM1, TOM1L1, TOM1L2, TOMM20, TOMM20L, TOMM22, TOMM34,
TOMM40, TOMM40L, TOMM5, TOMM6, TOMM7, TOMM70, TONSL, TOP1MT, TOP2B, TOP3A, TOP3B, TOP6BL, TOPAZ1, TOPBP1, TOR1A, TOR1AIP1, TOR1AIP2, TOR2A, TOR3A, TOR4A, TOX2, TOX4, TP53, TP53BP2, TP53I11,
TP53I13, TP53INP1, TP53INP2, TP53RK, TP53TG5, TP73, TPBG, TPCN2, TPD52, TPD52L1, TPD52L2, TPD52L3, TPGS1, TPGS2, TPH2, TPI1, TPK1, TPM1, TPM2, TPM3, TPM4, TPMT, TPO, TPP1, TPPP,
TPR, TPRA1, TPRG1, TPRG1L, TPRKB, TPRN, TPST1, TPST2, TPT1, TPX2, TRA2A, TRA2B, TRABD2A, TRADD, TRAF2, TRAF3, TRAF3IP2, TRAF4, TRAF6, TRAF7, TRAFD1, TRAIP, TRAJ19, TRAJ20, TRAJ21,
TRAJ31, TRAJ52, TRAJ6, TRAJ7, TRAK2, TRAM1, TRAM2, TRANK1, TRAP1, TRAPPC1, TRAPPC10, TRAPPC11, TRAPPC12, TRAPPC13, TRAPPC14, TRAPPC2, TRAPPC2B, TRAPPC2L, TRAPPC3, TRAPPC4, TRAPPC5, TRAPPC6A, TRAPPC6B, TRAPPC8, TRAPPC9,
TRAV10, TRAV12-2, TRAV13-1, TRAV13-2, TRAV2, TRAV21, TRAV30, TRAV36DV7, TRAV39, TRAV40, TRAV41, TRAV5, TRAV6, TRAV9-2, TRBJ2-1, TRBJ2-2, TRBJ2-2P, TRBV12-3, TRBV12-4, TRBV20-1, TRBV30, TRDMT1, TREM1, TREML1, TRERF1,
TREX1, TRGJP, TRGJP2, TRGV1, TRGV9, TRHDE, TRIAP1, TRIB1, TRIB2, TRIB3, TRIL, TRIM11, TRIM13, TRIM15, TRIM17, TRIM2, TRIM23, TRIM24, TRIM25, TRIM26, TRIM27, TRIM28, TRIM29, TRIM31, TRIM33,
TRIM34, TRIM35, TRIM36, TRIM37, TRIM39, TRIM4, TRIM40, TRIM41, TRIM44, TRIM45, TRIM46, TRIM47, TRIM5, TRIM50, TRIM52, TRIM55, TRIM56, TRIM59, TRIM6, TRIM6-TRIM34, TRIM68, TRIM69, TRIM7, TRIM74, TRIM8,
TRIML2, TRIO, TRIOBP, TRIP10, TRIP12, TRIP13, TRIP4, TRIP6, TRIQK, TRIR, TRIT1, TRMO, TRMT1, TRMT10A, TRMT10B, TRMT10C, TRMT11, TRMT112, TRMT13, TRMT1L, TRMT2A, TRMT44, TRMT5, TRMT6, TRMT61A,
TRMT61B, TRMU, TRNAU1AP, TRNP1, TRNT1, TROAP, TRPC4, TRPC4AP, TRPM1, TRPM2, TRPM4, TRPS1, TRPT1, TRPV2, TRPV3, TRPV6, TRRAP, TRUB1, TRUB2, TSACC, TSC1, TSC2, TSC22D1, TSC22D2, TSC22D3,
TSC22D4, TSEN15, TSEN34, TSEN54, TSFM, TSG101, TSGA10, TSHR, TSHZ1, TSKU, TSLIG1, TSLIG2, TSLIG3A, TSLIG3B, TSLIG3C, TSN, TSNARE1, TSNAXIP1, TSPAN1, TSPAN10, TSPAN13, TSPAN14, TSPAN15, TSPAN18, TSPAN19,
TSPAN3, TSPAN31, TSPAN4, TSPAN5, TSPAN6, TSPAN7, TSPAN8, TSPEAR, TSPO, TSPO2, TSPOAP1, TSPYL1, TSPYL4, TSR1, TSR2, TSR3, TSSC4, TSSK3, TSSK6, TST, TSTD1, TSTD2, TSTD3P, TTBK1, TTBK2,
TTC1, TTC12, TTC13, TTC14, TTC16, TTC17, TTC19, TTC21A, TTC21B, TTC23, TTC27, TTC28, TTC3, TTC31, TTC32, TTC33, TTC38, TTC39A, TTC39B, TTC39C, TTC4, TTC6, TTC7A, TTC7B, TTC8,
TTC9C, TTF2, TTI1, TTI2, TTK, TTL, TTLL1, TTLL11, TTLL12, TTLL13, TTLL3, TTLL4, TTLL5, TTLL6, TTLL7, TTLL9, TTN, TTPA, TTPAL, TTR, TTYH2, TUBA1B, TUBA1C, TUBA4A, TUBA8,
TUBB, TUBB2A, TUBB2B, TUBB3, TUBB4B, TUBB8, TUBD1, TUBE1, TUBG1, TUBG2, TUBGCP2, TUBGCP3, TUBGCP4, TUBGCP5, TUBGCP6, TUFM, TUFT1, TULP1, TULP2, TULP3, TUSC1, TUSC2, TUT1, TUT4, TUT7,
TVP23B, TWF1, TWF2, TWNK, TWSG1, TXK, TXLNA, TXLNG, TXN, TXN2, TXNDC11, TXNDC12, TXNDC15, TXNDC16, TXNDC17, TXNDC5, TXNDC9, TXNIP, TXNL1, TXNL4A, TXNL4B, TXNRD1, TXNRD2, TYK2, TYMP,
TYMS, TYRO3, TYRP1, TYSND1, TYW1, TYW1B, TYW2, TYW3, TYW5, TZMP1, U2AF1L4, U2AF2, U2SURP, UACA, UAP1, UAP1L1, UBA1, UBA2, UBA3, UBA5, UBA52, UBA6, UBAC1, UBAC2, UBALD1,
UBALD2, UBAP1, UBAP1L, UBAP2, UBAP2L, UBASH3B, UBB, UBC, UBE2A, UBE2B, UBE2C, UBE2D2, UBE2D3, UBE2D4, UBE2E1, UBE2E2, UBE2E3, UBE2F, UBE2F-SCLY, UBE2G1, UBE2G2, UBE2H, UBE2I, UBE2J1, UBE2J2,
UBE2K, UBE2L3, UBE2L5, UBE2L6, UBE2M, UBE2N, UBE2O, UBE2Q1, UBE2Q2, UBE2R2, UBE2S, UBE2V1, UBE2V2, UBE2W, UBE2Z, UBE3A, UBE3B, UBE3C, UBE3D, UBE4A, UBE4B, UBFD1, UBIAD1, UBL4A, UBL5,
UBL7, UBLCP1, UBN1, UBOX5, UBP1, UBQLN1, UBQLN2, UBQLN4, UBR1, UBR2, UBR4, UBR5, UBR7, UBTD1, UBTD2, UBTF, UBXN1, UBXN11, UBXN2A, UBXN2B, UBXN4, UBXN6, UBXN7, UBXN8, UCHL3,
UCHL5, UCK1, UCK2, UCP2, UEVLD, UFC1, UFD1, UFL1, UFM1, UFSP1, UFSP2, UGCG, UGDH, UGGT1, UGP2, UGT1A1, UGT2A3, UGT2B10, UGT2B11, UGT2B15, UGT2B4, UGT2B7, UHMK1, UHRF2, UIMC1,
ULBP1, ULBP3, ULK1, ULK3, ULK4, UMAD1, UMODL1, UMPS, UNC119, UNC119B, UNC13A, UNC13B, UNC13D, UNC45A, UNC50, UNC5B, UNC5CL, UNC79, UNC80, UNC93A, UNC93B1, UNK, UNKL, UPF1, UPF2,
UPF3A, UPF3B, UPK2, UPK3B, UPK3BL1, UPP1, UPP2, UQCC1, UQCC3, UQCC4, UQCC5, UQCC6, UQCR10, UQCR11, UQCRC1, UQCRC2, UQCRH, UQCRQ, URB2, URGCP, URGCP-MRPS24, URM1, UROD, UROS, USB1,
USE1, USF1, USF2, USF3, USH1C, USH1G, USH2A, USHBP1, USO1, USP1, USP10, USP12, USP13, USP14, USP15, USP19, USP2, USP20, USP21, USP22, USP24, USP25, USP28, USP3, USP30,
USP31, USP32, USP33, USP34, USP35, USP36, USP37, USP38, USP39, USP40, USP42, USP43, USP45, USP46, USP47, USP48, USP49, USP5, USP53, USP54, USP6NL, USP7, USP8, USP9X, USP9Y,
USPL1, UST, UTP11, UTP14A, UTP15, UTP18, UTP23, UTP25, UTP3, UTP4, UTP6, UTRN, UTS2, UTS2B, UVRAG, UVSSA, UXS1, UXT, VAC14, VAMP2, VAMP3, VAMP4, VAMP5, VAMP7, VAMP8,
VANGL1, VANGL2, VAPA, VAPB, VARS1, VARS2, VASH1, VASH2, VASN, VASP, VAT1, VAV1, VAV2, VAV3, VAX2, VBP1, VCAM1, VCAN, VCF1, VCF2, VCL, VCP, VCPIP1, VCPKMT, VDAC1,
VDAC2, VEGFA, VEGFC, VEGFD, VEPH1, VEZF1, VEZT, VGF, VGLL1, VGLL4, VHL, VIL1, VILL, VIM, VIPAS39, VIPR1, VIPR2, VIRMA, VKORC1, VKORC1L1, VLDLR, VMA12, VMA21, VMA22, VMAC,
VMO1, VMP1, VNN2, VNN3P, VOPP1, VPS11, VPS13A, VPS13B, VPS13D, VPS18, VPS25, VPS26A, VPS26B, VPS26C, VPS28, VPS29, VPS33A, VPS33B, VPS35, VPS35L, VPS36, VPS37A, VPS37B, VPS37C, VPS37D,
VPS41, VPS45, VPS4A, VPS4B, VPS50, VPS51, VPS52, VPS53, VPS54, VPS72, VPS8, VPS9D1, VRK1, VRK2, VRK3, VRTN, VSIG10, VSIG10L, VSIR, VSNL1, VSTM2A, VTA1, VTCN1, VTI1A, VTI1B,
VTN, VWA1, VWA3A, VWA3B, VWA5A, VWA5B2, VWA7, VWA8, VWC2L, VXN, WAC, WAPL, WARS1, WARS2, WAS, WASF1, WASF2, WASHC2A, WASHC2C, WASHC3, WASHC5, WASL, WBP1, WBP11, WBP1L,
WBP2, WBP4, WDCP, WDFY1, WDFY2, WDFY3, WDHD1, WDPCP, WDR1, WDR11, WDR12, WDR13, WDR17, WDR18, WDR19, WDR20, WDR24, WDR25, WDR26, WDR27, WDR3, WDR31, WDR33, WDR35, WDR36,
WDR37, WDR4, WDR41, WDR43, WDR44, WDR45, WDR45B, WDR46, WDR47, WDR48, WDR5, WDR53, WDR54, WDR59, WDR6, WDR62, WDR64, WDR7, WDR70, WDR73, WDR74, WDR75, WDR77, WDR81, WDR82,
WDR83, WDR83OS, WDR87, WDR89, WDR90, WDR91, WDR93, WDSUB1, WDTC1, WEE1, WFDC10A, WFDC13, WFDC3, WFIKKN1, WFIKKN2, WHAMM, WHR1, WHRN, WIPF1, WIPF2, WIPF3, WIPI1, WIPI2, WIZ, WLS,
WNK1, WNK2, WNK4, WNT1, WNT10A, WNT10B, WNT2B, WNT5A, WNT5B, WNT7B, WRAP53, WRAP73, WRN, WRNIP1, WSB1, WSB2, WSCD2, WT1, WTAP, WTIP, WWC1, WWC2, WWOX, WWP1, WWP2,
WWTR1, XAGE2, XBP1, XDH, XIAP, XIRP1, XIRP2, XKR5, XKR7, XKR9, XPA, XPC, XPNPEP1, XPNPEP3, XPO1, XPO4, XPO5, XPO6, XPO7, XPOT, XPR1, XRCC2, XRCC3, XRCC4, XRCC5,
XRCC6, XRN1, XRN2, XRRA1, XTBD1, XXYLT1, XYLB, YAF2, YAP1, YARS1, YARS2, YBEY, YBX1, YBX2, YBX3, YDJC, YEATS2, YEATS4, YES1, YIF1A, YIPF1, YIPF2, YIPF3, YIPF4, YIPF5,
YIPF6, YJU2, YJU2B, YKT6, YLPM1, YME1L1, YOD1, YPEL2, YPEL3, YPEL5, YRDC, YTHDC1, YTHDC2, YTHDF1, YTHDF2, YTHDF3, YWHAB, YWHAE, YWHAG, YWHAH, YWHAQ, YWHAZ, YY1, YY1AP1, ZAN,
ZAR1L, ZBBX, ZBED1, ZBED11, ZBED3, ZBED4, ZBED5, ZBED6, ZBED8, ZBED8L, ZBP1, ZBTB1, ZBTB10, ZBTB11, ZBTB12, ZBTB17, ZBTB2, ZBTB20, ZBTB21, ZBTB22, ZBTB25, ZBTB26, ZBTB3, ZBTB33, ZBTB34,
ZBTB35, ZBTB37, ZBTB38, ZBTB4, ZBTB40, ZBTB41, ZBTB42, ZBTB43, ZBTB44, ZBTB45, ZBTB46, ZBTB47, ZBTB48, ZBTB49, ZBTB5, ZBTB6, ZBTB7A, ZBTB7B, ZC2HC1A, ZC2HC1C, ZC3H10, ZC3H11A, ZC3H12A, ZC3H12C, ZC3H13,
ZC3H14, ZC3H15, ZC3H18, ZC3H3, ZC3H4, ZC3H6, ZC3H7A, ZC3H7B, ZC3HC1, ZCCHC17, ZCCHC2, ZCCHC4, ZCCHC7, ZCCHC8, ZCCHC9, ZCRB1, ZCWPW1, ZCWPW2, ZDHHC1, ZDHHC11, ZDHHC12, ZDHHC14, ZDHHC16, ZDHHC18, ZDHHC19,
ZDHHC2, ZDHHC20, ZDHHC21, ZDHHC22, ZDHHC23, ZDHHC24, ZDHHC3, ZDHHC4, ZDHHC5, ZDHHC6, ZDHHC7, ZDHHC8, ZDHHC9, ZEB1, ZEB2, ZER1, ZFAND1, ZFAND2A, ZFAND2B, ZFAND3, ZFAND4, ZFAND5, ZFAND6, ZFAT, ZFC3H1,
ZFHX2, ZFHX3, ZFHX4, ZFP1, ZFP14, ZFP2, ZFP30, ZFP36, ZFP36L1, ZFP36L2, ZFP37, ZFP41, ZFP42, ZFP57, ZFP62, ZFP64, ZFP69, ZFP69B, ZFP82, ZFP90, ZFP91, ZFP91-CNTF, ZFPL1, ZFPM1, ZFPM2,
ZFR, ZFTA, ZFTRAF1, ZFX, ZFYVE1, ZFYVE16, ZFYVE19, ZFYVE21, ZFYVE26, ZFYVE27, ZFYVE28, ZFYVE9, ZG16B, ZGPAT, ZGRF1, ZHX1, ZHX1-C8orf76, ZHX2, ZHX3, ZIC2, ZKSCAN1, ZKSCAN2, ZKSCAN4, ZKSCAN5, ZKSCAN8,
ZMAT1, ZMAT2, ZMAT3, ZMAT5, ZMIZ1, ZMIZ2, ZMPSTE24, ZMYM2, ZMYM3, ZMYM4, ZMYM5, ZMYM6, ZMYND10, ZMYND11, ZMYND12, ZMYND15, ZMYND19, ZMYND8, ZNF101, ZNF106, ZNF107, ZNF112, ZNF114, ZNF117, ZNF12,
ZNF121, ZNF134, ZNF14, ZNF140, ZNF141, ZNF142, ZNF143, ZNF146, ZNF148, ZNF155, ZNF16, ZNF160, ZNF165, ZNF169, ZNF17, ZNF174, ZNF175, ZNF177, ZNF18, ZNF180, ZNF181, ZNF182, ZNF184, ZNF185, ZNF189,
ZNF19, ZNF195, ZNF2, ZNF20, ZNF200, ZNF202, ZNF205, ZNF207, ZNF211, ZNF212, ZNF213, ZNF214, ZNF217, ZNF219, ZNF22, ZNF221, ZNF222, ZNF223, ZNF224, ZNF225, ZNF226, ZNF227, ZNF23, ZNF230, ZNF232,
ZNF233, ZNF234, ZNF235, ZNF236, ZNF239, ZNF24, ZNF248, ZNF250, ZNF251, ZNF254, ZNF256, ZNF26, ZNF260, ZNF263, ZNF264, ZNF267, ZNF268, ZNF274, ZNF275, ZNF276, ZNF277, ZNF28, ZNF280B, ZNF280D, ZNF281,
ZNF282, ZNF283, ZNF284, ZNF286A, ZNF286B, ZNF287, ZNF292, ZNF296, ZNF3, ZNF30, ZNF300, ZNF302, ZNF304, ZNF316, ZNF317, ZNF318, ZNF319, ZNF32, ZNF320, ZNF321P, ZNF324, ZNF324B, ZNF326, ZNF329, ZNF331,
ZNF334, ZNF335, ZNF337, ZNF33B, ZNF34, ZNF343, ZNF345, ZNF346, ZNF350, ZNF354A, ZNF354B, ZNF358, ZNF362, ZNF365, ZNF366, ZNF367, ZNF37A, ZNF383, ZNF384, ZNF385A, ZNF385B, ZNF385C, ZNF391, ZNF394, ZNF395,
ZNF396, ZNF397, ZNF398, ZNF407, ZNF408, ZNF41, ZNF410, ZNF414, ZNF416, ZNF417, ZNF418, ZNF419, ZNF420, ZNF425, ZNF426, ZNF428, ZNF43, ZNF431, ZNF432, ZNF436, ZNF438, ZNF439, ZNF44, ZNF441, ZNF442,
ZNF443, ZNF444, ZNF445, ZNF446, ZNF45, ZNF451, ZNF460, ZNF461, ZNF462, ZNF468, ZNF469, ZNF473, ZNF474, ZNF48, ZNF484, ZNF485, ZNF487, ZNF490, ZNF491, ZNF496, ZNF497, ZNF500, ZNF501, ZNF503, ZNF507,
ZNF510, ZNF511, ZNF511-PRAP1, ZNF512, ZNF514, ZNF517, ZNF518A, ZNF519, ZNF524, ZNF526, ZNF527, ZNF528, ZNF530, ZNF532, ZNF536, ZNF540, ZNF543, ZNF544, ZNF546, ZNF547, ZNF548, ZNF549, ZNF552, ZNF554, ZNF555,
ZNF557, ZNF558, ZNF559, ZNF561, ZNF562, ZNF563, ZNF564, ZNF565, ZNF566, ZNF567, ZNF568, ZNF569, ZNF57, ZNF570, ZNF571, ZNF572, ZNF573, ZNF575, ZNF576, ZNF579, ZNF580, ZNF581, ZNF584, ZNF585A, ZNF585B,
ZNF586, ZNF587, ZNF587B, ZNF589, ZNF592, ZNF593, ZNF596, ZNF597, ZNF598, ZNF599, ZNF600, ZNF605, ZNF607, ZNF608, ZNF609, ZNF610, ZNF611, ZNF613, ZNF614, ZNF615, ZNF616, ZNF619, ZNF620, ZNF621, ZNF622,
ZNF623, ZNF624, ZNF625, ZNF625-ZNF20, ZNF627, ZNF628, ZNF638, ZNF639, ZNF641, ZNF644, ZNF646, ZNF649, ZNF652, ZNF653, ZNF654, ZNF655, ZNF658, ZNF662, ZNF664, ZNF668, ZNF670, ZNF670-ZNF695, ZNF672, ZNF674, ZNF675,
ZNF680, ZNF682, ZNF684, ZNF687, ZNF688, ZNF689, ZNF69, ZNF692, ZNF695, ZNF696, ZNF697, ZNF699, ZNF7, ZNF70, ZNF700, ZNF701, ZNF703, ZNF704, ZNF705A, ZNF706, ZNF707, ZNF709, ZNF710, ZNF721, ZNF724,
ZNF729, ZNF732, ZNF736, ZNF74, ZNF747, ZNF75A, ZNF76, ZNF761, ZNF763, ZNF764, ZNF765, ZNF768, ZNF77, ZNF770, ZNF771, ZNF772, ZNF774, ZNF775, ZNF776, ZNF778, ZNF780A, ZNF780B, ZNF781, ZNF782, ZNF783,
ZNF784, ZNF786, ZNF788P, ZNF789, ZNF79, ZNF790, ZNF791, ZNF792, ZNF799, ZNF800, ZNF804A, ZNF805, ZNF81, ZNF814, ZNF816, ZNF821, ZNF823, ZNF827, ZNF829, ZNF83, ZNF830, ZNF837, ZNF839, ZNF84, ZNF843,
ZNF844, ZNF846, ZNF85, ZNF852, ZNF860, ZNF862, ZNF865, ZNF875, ZNF878, ZNF879, ZNF91, ZNFX1, ZNG1B, ZNG1C, ZNG1E, ZNG1F, ZNHIT1, ZNHIT2, ZNHIT3, ZNHIT6, ZNRD2, ZNRF1, ZNRF2, ZNRF3, ZPBP2,
ZPR1, ZRANB2, ZRANB3, ZSCAN10, ZSCAN12, ZSCAN16, ZSCAN18, ZSCAN2, ZSCAN20, ZSCAN21, ZSCAN22, ZSCAN23, ZSCAN25, ZSCAN29, ZSCAN30, ZSCAN31, ZSCAN32, ZSCAN4, ZSCAN5A, ZSCAN5C, ZSCAN9, ZSWIM3, ZSWIM4, ZSWIM6, ZSWIM7,
ZSWIM8, ZSWIM9, ZUP1, ZWILCH, ZXDB, ZXDC, ZYX, ZZEF1, ZZZ3
